# GOBP_CELLULAR_RESPONSE_TO_FLUID_SHEAR_STRESS

Organism: Homo sapiens
Source: MSigDB 2026.2.Hs, GO biological process

cellular response to fluid shear stress

Members (44):
MAPK7, HAS2, CAPN2, MMP2, SREBF2, KLF4, ADCY2, ADCY3, ADCY7, ADCY4, MTOR, PLEC, PDPK1, MIR126, ASS1, ABL1, MIR92A1, PKD2, GNAS, ADCY1, PRKAR2A, PKN2, PRKACG, ADCY6, ADCY8,
ADCY9, MAP2K5, PRKACA, PPP2CA, XBP1, KLF2, PTK2, NFE2L2, SOCS5, MEF2C, AKT1, MTSS1, PRKACB, PRKAR2B, HDAC3, PRKAR1B, ADCY5, PRKAR1A, PTPN1

Exact source: GO:0071498
